Organism: Homo sapiens
Source: Enrichr library Orphanet Augmented 2021
Set type: genes associated with a disease
Resource: http://www.orphadata.org/

Genes (101):
- ADAMTS9 (ADAM metallopeptidase with thrombospondin type 1 motif 9)
- ADCY5 (adenylate cyclase 5)
- ADCYAP1R1 (ADCYAP receptor type I)
- ADGRB3 (adhesion G protein-coupled receptor B3)
- ADGRL2 (adhesion G protein-coupled receptor L2)
- ADGRL3 (adhesion G protein-coupled receptor L3)
- ANGPTL2 (angiopoietin like 2)
- ANK2 (ankyrin 2)
- APLNR (apelin receptor)
- ASXL3 (ASXL transcriptional regulator 3)
- ATP1A2 (ATPase Na+/K+ transporting subunit alpha 2)
- CADM3 (cell adhesion molecule 3)
- CDO1 (cysteine dioxygenase type 1)
- CGNL1 (cingulin like 1)
- CHRDL1 (chordin like 1)
- CNTFR (ciliary neurotrophic factor receptor)
- CNTN4 (contactin 4)
- COL14A1 (collagen type XIV alpha 1 chain)
- COL21A1 (collagen type XXI alpha 1 chain)
- CPE (carboxypeptidase E)
- CSRNP3 (cysteine and serine rich nuclear protein 3)
- CTNNA3 (catenin alpha 3)
- CTTNBP2 (cortactin binding protein 2)
- CYYR1 (cysteine and tyrosine rich 1)
- EDNRB (endothelin receptor type B)
- EFS (embryonal Fyn-associated substrate)
- FAM13C (family with sequence similarity 13 member C)
- FBXL7 (F-box and leucine rich repeat protein 7)
- FGF10 (fibroblast growth factor 10)
- FREM1 (FRAS1 related extracellular matrix 1)
- FRZB (frizzled related protein)
- GPC3 (glypican 3)
- GPC6 (glypican 6)
- GUCY1A2 (guanylate cyclase 1 soluble subunit alpha 2)
- HEPH (hephaestin)
- HFM1 (helicase for meiosis 1)
- ID4 (inhibitor of DNA binding 4)
- IGF2 (insulin like growth factor 2)
- IGFBP5 (insulin like growth factor binding protein 5)
- ITGA9 (integrin subunit alpha 9)
- KALRN (kalirin RhoGEF kinase)
- KCNT2 (potassium sodium-activated channel subfamily T member 2)
- KDR (kinase insert domain receptor)
- LDB2 (LIM domain binding 2)
- LIFR (LIF receptor subunit alpha)
- LRCH2 (leucine rich repeats and calponin homology domain containing 2)
- LRP4 (LDL receptor related protein 4)
- MAGI1 (membrane associated guanylate kinase, WW and PDZ domain containing 1)
- MPDZ (multiple PDZ domain crumbs cell polarity complex component)
- NES (nestin)
- NLGN1 (neuroligin 1)
- NLGN4X (neuroligin 4 X-linked)
- NTRK2 (neurotrophic receptor tyrosine kinase 2)
- NYNRIN (NYN domain and retroviral integrase containing)
- PABPC5 (poly(A) binding protein cytoplasmic 5)
- PCDH17 (protocadherin 17)
- PCDH18 (protocadherin 18)
- PCDH19 (protocadherin 19)
- PCDHB15 (protocadherin beta 15)
- PCDHB4 (protocadherin beta 4)
- PDGFRA (platelet derived growth factor receptor alpha)
- PDZRN3 (PDZ domain containing ring finger 3)
- PDZRN4 (PDZ domain containing ring finger 4)
- PHYHIPL (phytanoyl-CoA 2-hydroxylase interacting protein like)
- PKDCC (protein kinase domain containing, cytoplasmic)
- PLP1 (proteolipid protein 1)
- PREX2 (phosphatidylinositol-3,4,5-trisphosphate dependent Rac exchange factor 2)
- PRKG1 (protein kinase cGMP-dependent 1)
- PROX1 (prospero homeobox 1)
- PTN (pleiotrophin)
- PTPRD (protein tyrosine phosphatase receptor type D)
- RAMP2 (receptor activity modifying protein 2)
- RASL12 (RAS like family 12)
- RGS5 (regulator of G protein signaling 5)
- RNF150 (ring finger protein 150)
- ROBO2 (roundabout guidance receptor 2)
- RUNX1T1 (RUNX1 partner transcriptional co-repressor 1)
- RXRG (retinoid X receptor gamma)
- SELENOP (selenoprotein P)
- SEMA5B (semaphorin 5B)
- SEMA6A (semaphorin 6A)
- SEMA6D (semaphorin 6D)
- SHC2 (SHC adaptor protein 2)
- SHISA6 (shisa family member 6)
- SMOC2 (SPARC related modular calcium binding 2)
- SORBS1 (sorbin and SH3 domain containing 1)
- SORCS1 (sortilin related VPS10 domain containing receptor 1)
- SOX5 (SRY-box transcription factor 5)
- SPARCL1 (SPARC like 1)
- TCEAL7 (transcription elongation factor A like 7)
- TEK (TEK receptor tyrosine kinase)
- THSD7A (thrombospondin type 1 domain containing 7A)
- TMEM132C (transmembrane protein 132C)
- TRIL (TLR4 interactor with leucine rich repeats)
- TRO (trophinin)
- TSPAN11 (tetraspanin 11)
- VANGL2 (VANGL planar cell polarity protein 2)
- ZNF334 (zinc finger protein 334)
- ZNF423 (zinc finger protein 423)
- ZNF521 (zinc finger protein 521)
- ZNF704 (zinc finger protein 704)

Gene set: BNAR syndrome ORPHA:217266
